Organism: Homo sapiens
Source: Human Protein Atlas

Genes (68):
- ACTG2 (actin gamma 2, smooth muscle): (tissue enhanced, 5865.9 nTPM)
- ADGRD2 (adhesion G protein-coupled receptor D2): (tissue enhanced, 2.1 nTPM)
- ANGPT1 (angiopoietin 1): (tissue enhanced, 31.7 nTPM)
- ANO1 (anoctamin 1): (tissue enhanced, 83.9 nTPM)
- ANO4 (anoctamin 4): (tissue enhanced, 7.6 nTPM)
- AQP2 (aquaporin 2): (group enriched, 200.5 nTPM)
- C12orf75 (chromosome 12 open reading frame 75): (tissue enhanced, 102.9 nTPM)
- CAPN6 (calpain 6): (group enriched, 68.2 nTPM)
- CDH8 (cadherin 8): (tissue enhanced, 4.7 nTPM)
- CHEK1 (checkpoint kinase 1): (tissue enhanced, 28.7 nTPM)
- CHRDL1 (chordin like 1): (tissue enhanced, 211.4 nTPM)
- CLDN2 (claudin 2): (tissue enhanced, 85.1 nTPM)
- CPAMD8 (C3 and PZP like alpha-2-macroglobulin domain containing 8): (tissue enhanced, 34.6 nTPM)
- CPNE6 (copine 6): (group enriched, 21.4 nTPM)
- CYP4F8 (cytochrome P450 family 4 subfamily F member 8): (tissue enriched, 202.7 nTPM)
- CYSLTR2 (cysteinyl leukotriene receptor 2): (tissue enhanced, 14.9 nTPM)
- DAB1 (DAB adaptor protein 1): (tissue enhanced, 9.4 nTPM)
- DEFB125 (defensin beta 125): (group enriched, 1.1 nTPM)
- EDNRA (endothelin receptor type A): (tissue enhanced, 107.2 nTPM)
- EVX1 (even-skipped homeobox 1): (tissue enhanced, 2.8 nTPM)
- EVX2 (even-skipped homeobox 2): (tissue enhanced, 1.5 nTPM)
- GDF7 (growth differentiation factor 7): (tissue enhanced, 21.1 nTPM)
- GLB1L3 (galactosidase beta 1 like 3): (tissue enhanced, 4.1 nTPM)
- GLIS1 (GLIS family zinc finger 1): (tissue enhanced, 7.0 nTPM)
- GPR149 (G protein-coupled receptor 149): (tissue enhanced, 1.3 nTPM)
- GRXCR1 (glutaredoxin and cysteine rich domain containing 1): (tissue enriched, 2.4 nTPM)
- HOXA13 (homeobox A13): (tissue enhanced, 21.9 nTPM)
- HOXD12 (homeobox D12): (tissue enhanced, 1.4 nTPM)
- HOXD13 (homeobox D13): (group enriched, 15.3 nTPM)
- ISL1 (ISL LIM homeobox 1): (tissue enhanced, 18.1 nTPM)
- KIAA1210 (KIAA1210): (group enriched, 19.7 nTPM)
- KLHL14 (kelch like family member 14): (tissue enhanced, 12.0 nTPM)
- LCN1 (lipocalin 1): (group enriched, 7.5 nTPM)
- LCN15 (lipocalin 15): (tissue enhanced, 3.1 nTPM)
- MCF2 (MCF.2 cell line derived transforming sequence): (tissue enhanced, 14.3 nTPM)
- MFSD2A (MFSD2 lysolipid transporter A, lysophospholipid): (tissue enhanced, 75.3 nTPM)
- MYH3 (myosin heavy chain 3): (tissue enhanced, 17.2 nTPM)
- MYLK (myosin light chain kinase): (tissue enhanced, 1572.0 nTPM)
- NLGN3 (neuroligin 3): (tissue enhanced, 11.4 nTPM)
- NLGN4Y (neuroligin 4 Y-linked): (tissue enhanced, 6.9 nTPM)
- NPFFR2 (neuropeptide FF receptor 2): (tissue enhanced, 3.0 nTPM)
- PATE4 (prostate and testis expressed 4): (tissue enriched, 100.5 nTPM)
- PCDH10 (protocadherin 10): (group enriched, 16.3 nTPM)
- PCP4 (Purkinje cell protein 4): (tissue enhanced, 1201.5 nTPM)
- PDZRN4 (PDZ domain containing ring finger 4): (tissue enhanced, 16.8 nTPM)
- PLA1A (phospholipase A1 member A): (tissue enhanced, 63.3 nTPM)
- PLA2G4A (phospholipase A2 group IVA): (tissue enhanced, 45.5 nTPM)
- POU3F3 (POU class 3 homeobox 3): (group enriched, 14.3 nTPM)
- PRDM8 (PR/SET domain 8): (tissue enhanced, 25.6 nTPM)
- PTGES (prostaglandin E synthase): (tissue enhanced, 79.5 nTPM)
- PTGS2 (prostaglandin-endoperoxide synthase 2): (tissue enhanced, 120.2 nTPM)
- RPE65 (retinoid isomerohydrolase RPE65): (tissue enhanced, 4.2 nTPM)
- SEMG1 (semenogelin 1): (tissue enriched, 28650.3 nTPM)
- SEMG2 (semenogelin 2): (tissue enriched, 9810.7 nTPM)
- SERTM2 (serine rich and transmembrane domain containing 2): (tissue enhanced, 71.2 nTPM)
- SLC35F4 (solute carrier family 35 member F4): (group enriched, 3.3 nTPM)
- SLC39A2 (solute carrier family 39 member 2): (tissue enhanced, 31.3 nTPM)
- SPINT3 (serine peptidase inhibitor, Kunitz type 3): (group enriched, 10.1 nTPM)
- SRD5A2 (steroid 5 alpha-reductase 2): (group enriched, 17.0 nTPM)
- TES (testin LIM domain protein): (tissue enhanced, 185.6 nTPM)
- TMEFF2 (transmembrane protein with EGF like and two follistatin like domains 2): (tissue enhanced, 12.5 nTPM)
- TMEM114 (transmembrane protein 114): (tissue enriched, 15.4 nTPM)
- TMEM35A (transmembrane protein 35A): (tissue enhanced, 48.0 nTPM)
- TNMD (tenomodulin): (tissue enhanced, 24.6 nTPM)
- TRPM5 (transient receptor potential cation channel subfamily M member 5): (tissue enhanced, 1.6 nTPM)
- VWA1 (von Willebrand factor A domain containing 1): (tissue enhanced, 192.1 nTPM)
- WFDC1 (WAP four-disulfide core domain 1): (tissue enhanced, 108.3 nTPM)
- WNT9B (Wnt family member 9B): (tissue enhanced, 9.2 nTPM)

Gene class: Elevated expression in seminal vesicle (tissue)
